Organism: Mus musculus
Source: Alliance of Genome Resources disease annotations
Evidence codes: IEA electronic annotation

Associated genes (5):
- Gpx2 (glutathione peroxidase 2): marker via orthology, IEA based on Gpx2 (Rno)
- Gsr (glutathione reductase): marker via orthology, IEA based on Gsr (Rno)
- Il6 (interleukin 6): marker via orthology, IEA based on Il6 (Rno)
- Nos2 (nitric oxide synthase 2, inducible): marker via orthology, IEA based on Nos2 (Rno)
- Tnf (tumor necrosis factor): marker via orthology, IEA based on Tnf (Rno)

Disease: alcoholic gastritis
Identifier: DOID:8680
Synonyms: alcoholic gastritis, with hemorrhage; alcoholic gastritis, without mention of hemorrhage
Parent terms: is a gastritis
